Gene set: PMC9314400-41467 2022 31950 MOESM8 ESM.xlsx-Vessel EC non-DM DEGs-Unnamed 0 DMPK
Species: Homo sapiens
Database: Enrichr library Rummagene kinases
Study: PMC9314400
Set type: gene sets mined from supplementary tables of open-access papers
Resource: https://rummagene.com/

Genes (531):
ATF3, H4C4, CGNL1, RGCC, PDLIM5, PIM1, PLVAP, IFI44L, ITGA6, S1PR1, DLC1, PALLD, MINDY4, HSP90AA4P, ID1, ANK1, CTTNBP2NL, RALB, THSD7A, NR4A1, RERGL, PGRMC1, GADD45B, MRPL33, MGP,
MIDN, NRP2, MT-ATP6, PPP1R14A, MSX1, CYYR1, JUND, BHLHE40, PHF20, HIF3A, TJP1, ARRDC3, COX17, SLC25A25, CDC42BPB, CXCL2, DSG2, NFKBIA, KRT19, ZYX, MYADM, PNP, TAGLN, IL33, FHL1,
HHEX, MYL9, H4C13, UGCG, MECOM, ADAMTS9, PRDM1, MT-ND3, FOSB, PSMB9, CTSZ, H4C3, TNFSF10, FNBP4, STC1, MYL12B, HYAL2, IFI27L2, ISG15, AQP1, AIF1L, MCL1, NECTIN2, EGFL7, H4C15,
MT-ND5, SULF2, TMSB4X, MT1X, VAPA, ARID5B, NFIL3, MT-CO1, SRGN, CPNE3, UBE2J1, PAPSS2, CAV1, H4C11, DNTTIP2, GALNT15, ITM2A, PER1, NUPR1, CALM2, CLK1, HLA-DRB5, RAPGEF5, CENPC, GUCY1A1,
MMRN1, CAV2, ARL4A, STX12, RUNDC3B, ARF6, MAT2A, RSAD2, MX1, THBS1, CXCL3, GADD45A, CCDC25, GPR4, URI1, KLF4, GFOD1, NFKBIZ, HOXD9, FABP5P3, GPRIN3, ITPR2, MRFAP1, GAPDH, FOSL1,
CEBPB, VPS13C, TPM4, MEX3C, EIF4A1, TCN2, MACF1, ITPKC, CD74, GIMAP7, TPM1, MT-ND4, DDX21, TSC22D2, PLN, CPEB4, EGR3, YWHAH, TIPARP, FNIP2, TUBA1B, TUBA1C, CLU, ITGB5, KLF9,
IGFBP4, AHNAK, SLC6A6, MT-ND1, YPEL2, EDN1, MYO5C, GIMAP1, MAP1B, CYCS, CRIP1, COL6A3, DPT, EIF3I, ADAMTS4, ARFGEF1, ELN, RTN4, EGR1, DCUN1D3, PROCR, IFI27, STMN1, STX11, VEGFC,
SERPINE1, NIN, THSD4, CHSY1, PI16, APOLD1, DOCK4, HAPSTR1, SYNPO, TNFRSF10A, H4C6, NOTCH4, ACTB, H4C12, PCNX1, PLPP1, NRGN, EIF1, UBALD2, CCL2, PLLP, RGS5, GJA4, IER5, ARPC5L,
TMSB10, SPARCL1, SMAD1, RAMP2, PTMA, CSRNP1, DDX5, PDLIM7, SERTAD3, H3-5, YY1AP1, IFIT1, SELENOW, MAFF, PHIP, B3GNT5, LTC4S, IGF2, CAST, S100A4, PFN1, CTNNB1, PTGS2, NHERF2, SENP7,
PLAT, HUWE1, BTG3, MT-CO2, PTPRM, MT2A, DKK3, EMP1, USP53, CPNE1, TMEM273, UTRN, ADRA2C, TAF7, PLAUR, YBX3, INSIG1, SKIL, PHACTR2, AKAP12, SRP14, TMOD3, H4C1, CLIC4, LMNA,
PLPP2, LYST, FLNA, NR2F2, RHOC, LDLR, IFITM1, FRZB, HLA-DRB3, HES1, PLSCR4, ATP1B3, NAMPT, FEM1C, PIK3IP1, NUDT4, KLF10, SYNE2, MYL12A, FABP4, SERTAD1, NOP53, CSRP1, TIMP1, ACTG1,
MAFB, CFL1, AKT3, EFNA1, CRYBG3, IGFBP7, TSC22D1, GIMAP4, IFIT1B, MAP3K8, TCIM, UBN1, ANXA1, FOSL2, TM4SF1, HBEGF, HSP90AA1, TUSC1, SCNN1B, TNFRSF12A, METRNL, RSRP1, DPH3, PHLDA1, MYH11,
H4C9, C2CD4B, FOXO3, CCND1, NUDT14, FILIP1L, GON4L, GIMAP8, SOX17, PDK4, MAP4, ELK3, NET1, CALD1, H4C2, SEMA3G, FABP5, TNFRSF10B, ANAPC5, MMP2, PTP4A2, SH3BGRL3, CHRM3, MT-ND4L, IFI27L1,
ADAMTS1, KPNA2, VPS4B, TPM2, HEY2, TOPORS, PTGDS, SESN3, TTC3, CXCL1, IFIT3, GCHFR, CLDN5, MYO5A, ITPRIP, DUSP5, EFNB2, IRF1, MAP1LC3B, SGK1, DLL4, RDX, CALCOCO2, BMPR2, ICAM1,
ETS2, IER2, USP48, ZFP36L1, IGFBP3, TGFBR2, FAM124B, IRF2BPL, TUBA1A, CDC42EP3, SOCS3, BAG3, FAM110D, FTL, CREB5, ANKRD29, ARHGAP29, IRF2, ARHGAP24, AFDN, CDH13, FKBP5, ELOC, ZEB1, IFITM3,
DNAJA1, SHISA5, SSR4, WARS1, LAMC1, TFF3, APOD, CSGALNACT1, PDLIM1, INHBB, PERP, HSPA1B, HNRNPF, GASK1B, PLK2, CD9, EGLN3, MGLL, H4C14, DDX42, DDIT4, SRSF7, ARID5A, MRFAP1L1, MAP3K1,
RPS2, MIA3, SRPRA, HLA-DRB1, JMJD1C, PDGFD, DSTN, MYL6, SRSF5, SPRY1, EMP3, USP46, ATP1A1, WEE1, DYNLL1, HELZ2, CCN2, CCN1, POLE4, SPOCK1, UBE2D3, MARCKS, CFH, GADD45G, TUBB4B,
CCDC50, CITED4, MIS18BP1, IFIT2, PPP1CB, H4C8, MYOF, CEBPD, FAM107A, SLC2A3, MT-ND2, AP1S2, GLUL, LMO2, JUN, MRTFB, ZBTB16, BLCAP, GPR146, ENPP2, CX3CL1, CCNL1, IER3, SRSF3, H3-3A,
CLEC14A, MAP1LC3B2, BST2, CNN1, SLC2A14, LDB2, ACTN4, PNRC1, RPS21, SPARC, ACTA2, PLPP3, SERPINH1, ZFAND5, ADAMTS6, OAS3, SOCS2, DUSP1, H4C16, STOM, WNT4, LMCD1, LIMA1, JUNB, FILIP1,
CD44, NEDD9, RAN, MT-CO3, CCNL2, CD81, PELI1, HOXA9, TRIM8, HLA-DRB4, TNFRSF10C, PXDC1, EPC1, THBD, LGALS3, TRIB1, BIRC3, POSTN, DPH3P1, IFITM2, BAZ2B, EDNRB, MYO10, LIPA, POMP,
LBR, H4C5, CRYAB, HSD17B12, PIGT, NSD3, RPS9, SOX18, UBC, RESF1, TBX3, MCTP1, NDUFS5, TNFRSF10D, HSPB1, RHOB, NFATC2, MX2, CEP170, ZFP36, ABL2, PLXDC2, YWHAQ, MBTPS1, MT-CYB,
IRF7, CDKN1A, NES, CTCF, NUMA1, PGM2L1
